Set: receptor tyrosine kinase binding (GO:0030971)
Species: Caenorhabditis elegans
Database: WormEnrichr library GO Molecular Function AutoRIF
Set type: genes linked to the term through PubMed papers that mention both

Genes (89):
- aakb-1 (5'-AMP-activated protein kinase subunit beta-1)
- aakg-1 (CBS domain-containing protein)
- aakg-4 (CBS domain-containing protein)
- aakg-5 (CBS domain-containing protein)
- abf-1 (Antibacterial factor-related peptide 1)
- abi-1 (SH3 domain-containing protein)
- acr-16 (Acetylcholine receptor subunit alpha-type acr-16)
- ahr-1 (Aryl hydrocarbon receptor protein 1)
- atf-7 (Transcription factor atf-7)
- axl-1 (Axin-like protein 1)
- C29F3.7 (CUB-like domain-containing protein)
- cam-1 (Tyrosine-protein kinase receptor cam-1)
- cdk-8 (Cyclin-dependent kinase 8)
- ced-1 (Cell death abnormality protein 1)
- ced-10 (Ras-related protein ced-10)
- chw-1 (CHp/Wrch Rho-like protein homolog)
- cic-1 (Cyclin-C)
- clec-166 (C-type lectin domain-containing protein)
- clec-67 (C-type lectin domain-containing protein)
- daf-12 (Nuclear hormone receptor HR3;Nuclear hormone receptor family member daf-12)
- daf-16 (Forkhead box protein O)
- daf-18 (Phosphatidylinositol 3,4,5-trisphosphate 3-phosphatase and dual-specificity protein phosphatase daf-18)
- daf-19 (RFX-like transcription factor daf-19)
- daf-2 (Insulin-like receptor subunit beta;Protein kinase domain-containing protein;receptor protein-tyrosine kinase)
- dkf-2 (Serine/threonine-protein kinase dkf-2)
- dod-6 (ShKT domain-containing protein)
- dpy-22 (Mediator of RNA polymerase II transcription subunit 12)
- egl-30 (Guanine nucleotide-binding protein subunit alpha)
- egl-5 (Homeobox protein egl-5)
- eor-1 (C2H2-type domain-containing protein;Zinc finger protein)
- erm-1 (Moesin/ezrin/radixin homolog 1)
- ets-4 (Transcription factor ets-4)
- F46C5.9 (WD_REPEATS_REGION domain-containing protein)
- faah-1 (Fatty acid amide hydrolase 1)
- goa-1 (Guanine nucleotide-binding protein G(o) subunit alpha)
- hgrs-1 (Hepatocyte growth factor-regulated tyrosine kinase substrate)
- hmp-2 (Armadillo/beta-catenin-like repeat protein;Beta-catenin-like protein hmp-2)
- hsf-1 (Heat shock transcription factor hsf-1)
- ins-1 (Insulin-like peptide INSL5)
- ins-18 (INSulin related)
- irg-1 (Protein irg-1)
- irg-2 (Protein irg-2)
- kgb-1 (GLH-binding kinase 1)
- let-19 (Mediator of RNA polymerase II transcription subunit 13)
- let-23 (Receptor tyrosine-protein kinase let-23;receptor protein-tyrosine kinase)
- lig-4 (DNA ligase IV)
- lin-1 (ETS domain-containing protein)
- lin-10 (Protein lin-10)
- lin-17 (Frizzled-4)
- lin-18 (Inactive tyrosine-protein kinase RYK)
- lin-2 (Protein lin-2)
- lin-3 (EGF-like domain-containing protein;Protein lin-3)
- lin-44 (Abnormal cell lineage protein 44)
- lin-7 (Protein lin-7 homolog)
- lipl-5 (Lipase lipl-5)
- lys-1 (Lysozyme-like protein 1)
- mdt-15 (Mediator of RNA polymerase II transcription subunit 15)
- mek-1 (Dual specificity mitogen-activated protein kinase kinase mek-1)
- mlk-1 (Mitogen-activated protein kinase kinase kinase mlk-1)
- mnp-1 (Matrix non-peptidase homolog 1)
- mpk-1 (Mitogen-activated protein kinase mpk-1)
- mul-1 (ShKT domain-containing protein)
- nhr-49 (NR LBD domain-containing protein;Nuclear hormone receptor family member nhr-49)
- pha-4 (Defective pharyngeal development protein 4)
- pmk-1 (Mitogen-activated protein kinase pmk-1)
- pqm-1 (Zinc finger transcription factor pqm-1)
- rig-3 (Neuronal immunoglobulin domain-containing protein rig-3)
- rnt-1 (Runt-related transcription factor rnt-1)
- sax-3 (Protein sax-3)
- sek-1 (Dual specificity mitogen-activated protein kinase kinase sek-1)
- skn-1 (BZIP domain-containing protein;Protein skinhead-1)
- sli-1 (E3 ubiquitin-protein ligase CBL)
- slt-1 (Slit homolog 1 protein)
- spp-1 (Saposin B-type domain-containing protein)
- sur-2 (Mediator of RNA polymerase II transcription subunit 23)
- svh-2 (Tyrosine-protein kinase receptor svh-2)
- thn-1 (Pathogenesis-related protein 5-like)
- tir-1 (ADP-ribosyl cyclase/cyclic ADP-ribose hydrolase;NAD(+) hydrolase tir-1;Sterile alpha and TIR motif-containing protein 1)
- tph-1 (Biopterin-dependent aromatic amino acid hydroxylase family profile domain-containing protein)
- ttx-1 (Homeobox protein ttx-1)
- unc-40 (Netrin receptor unc-40)
- unc-43 (Calcium/calmodulin-dependent protein kinase II association-domain domain-containing protein;Calcium/calmodulin-dependent protein kinase type II)
- unc-6 (Netrin unc-6)
- vab-1 (Ephrin receptor 1)
- vab-2 (Ephrin RBD domain-containing protein)
- vang-1 (Vang-like protein)
- ver-1 (Protein ver-1)
- vhp-1 (Tyrosine-protein phosphatase vhp-1;protein-tyrosine-phosphatase)
- ztf-16 (Zinc finger protein ztf-16)
